Relations of Homo sapiens SOX11 in MSigDB transcription factor motif sets, through Pathway Commons

SOX11 has its expression controlled by ATF1; CEBPA; GATA1; HNF1A; IRF1; LEF1; MAZ; MECOM; SP1; TFAP4; ZEB1.